Organism: Homo sapiens
Source: Enrichr library Rummagene kinases
Set type: gene sets mined from supplementary tables of open-access papers
Resource: https://rummagene.com/

Genes (18):
- FAM169A (family with sequence similarity 169 member A)
- AQP5 (aquaporin 5)
- CALB1 (calbindin 1)
- RNASE1 (ribonuclease A family member 1, pancreatic)
- KLK10 (kallikrein related peptidase 10)
- KCTD1 (potassium channel tetramerization domain containing 1)
- PNPLA3 (patatin like domain 3, 1-acylglycerol-3-phosphate O-acyltransferase)
- SPATA18 (spermatogenesis associated 18)
- DUSP6 (dual specificity phosphatase 6)
- SLCO1B7 (solute carrier organic anion transporter family member 1B7 (putative))
- TRIM7 (tripartite motif containing 7)
- SLCO1B1 (solute carrier organic anion transporter family member 1B1)
- HSPA4L (heat shock protein family A (Hsp70) member 4 like)
- RAB27B (RAB27B, member RAS oncogene family)
- SERPINB5 (serpin family B member 5)
- KLK11 (kallikrein related peptidase 11)
- SLCO1B3 (solute carrier organic anion transporter family member 1B3)
- ATP1B1 (ATPase Na+/K+ transporting subunit beta 1)

Gene set: PMC9279158-41588 2022 1100 MOESM3 ESM.xlsx-Supplementary Table 4-Tian PIK3CA Mut UP PIK3CA
Study: PMC9279158
